Organism: Caenorhabditis elegans
Source: Gene Ontology annotations
Aspect: molecular function
Evidence codes: IEA electronic annotation; ISS sequence or structural similarity

Genes annotated directly (2):
- C01G10.7 (Citramalyl-CoA lyase, mitochondrial): enables, IEA
- icl-1: enables, IEA; ISS PMID:11922622

GO term: malate synthase activity
Catalysis of the reaction: acetyl-CoA + glyoxylate + H2O = (S)-malate + CoA + H+.
Identifier: GO:0004474
Parent terms: is a acyltransferase activity, acyl groups converted into alkyl on transfer
